Organism: Homo sapiens
Source: Gene Ontology annotations
Aspect: molecular function
Evidence codes: EXP inferred from experiment; IBA biological aspect of ancestor; IDA direct assay; IEA electronic annotation; IGI genetic interaction; IMP mutant phenotype; ISS sequence or structural similarity; NAS non-traceable author statement; TAS traceable author statement

Genes annotated directly (61):
- SSH1 (slingshot protein phosphatase 1): enables, EXP PMID:11832213; IEA
- PPP6C (protein phosphatase 6 catalytic subunit): enables, IDA PMID:16716191; EXP PMID:17079228; EXP PMID:29053956; IDA (has input CGAS; part of protein dephosphorylation; negatively regulates activation of innate immune response) PMID:32474700; 4 more
- DUSP6 (dual specificity phosphatase 6): enables, EXP PMID:8670865; IEA
- CTDNEP1 (CTD nuclear envelope phosphatase 1): enables, IMP PMID:17420445; TAS; IEA; IBA
- DUSP4 (dual specificity phosphatase 4): enables, EXP PMID:7535768; IEA
- RPAP2 (RNA polymerase II associated protein 2): enables, IDA PMID:30118681; IEA
- DUSP19 (dual specificity phosphatase 19): enables, EXP PMID:12479873; IEA
- UBLCP1 (ubiquitin like domain containing CTD phosphatase 1): enables, EXP PMID:15883030; IDA PMID:21949367; IDA PMID:28539385; IEA; 1 more
- PPP1CA (protein phosphatase 1 catalytic subunit alpha): enables, TAS (has input MAP1B; has input MAP2) PMID:10640627; TAS (has input MAPT) PMID:16262633; EXP PMID:26083323; IDA (has input NBN) PMID:28216226; 17 more
- DUSP3 (dual specificity phosphatase 3): enables, EXP PMID:11863439; IEA
- PPEF1 (protein phosphatase with EF-hand domain 1): enables, IDA (has input PDCD5) PMID:28051100; TAS PMID:9215685; IEA; IBA
- PPP1CB (protein phosphatase 1 catalytic subunit beta): enables, TAS; IEA; IBA
- DUSP5 (dual specificity phosphatase 5): enables, EXP PMID:7961985; IEA
- PPM1D (protein phosphatase, Mg2+/Mn2+ dependent 1D): enables, IDA PMID:20801214; TAS PMID:9177166; IEA; IBA
- FIG4 (FIG4 phosphoinositide 5-phosphatase): enables, EXP PMID:33098764; IEA
- PHLPP2 (PH domain and leucine rich repeat protein phosphatase 2): enables, EXP PMID:17386267; EXP PMID:24892992; IEA; IBA
- PPM1L (protein phosphatase, Mg2+/Mn2+ dependent 1L): enables, TAS; IEA; IBA
- PPP2CB (protein phosphatase 2 catalytic subunit beta): enables, TAS (has input MAP1B; has input MAP2) PMID:10640627; TAS (has input MAPT) PMID:16262633; TAS PMID:8206937; IEA; 2 more
- TIMM50 (translocase of inner mitochondrial membrane 50): enables, IDA PMID:15044455; IEA
- PPP1R3D (protein phosphatase 1 regulatory subunit 3D): enables, TAS PMID:9414128
- DUSP14 (dual specificity phosphatase 14): enables, EXP PMID:24403530; IEA
- PPM1K (protein phosphatase, Mg2+/Mn2+ dependent 1K): enables, EXP PMID:17336929; IDA PMID:17374715; IDA PMID:22291014; IDA PMID:29779826; 3 more
- CDC14A (cell division cycle 14A): enables, TAS; IEA; IBA
- DUSP18 (dual specificity phosphatase 18): enables, EXP PMID:12408986; EXP PMID:12591617; IEA
- CTDSPL2 (CTD small phosphatase like 2): enables, IMP PMID:28851713; IEA
- MTMR6 (myotubularin related protein 6): enables, NAS PMID:9736772
- MTMR14 (myotubularin related protein 14): enables, TAS
- PPEF2 (protein phosphatase with EF-hand domain 2): enables, TAS PMID:9326663; IEA; IBA
- BCKDK (branched chain keto acid dehydrogenase kinase): enables, IDA PMID:29779826
- PPP3CA (protein phosphatase 3 catalytic subunit alpha): enables, EXP PMID:15671020; EXP PMID:18838687; EXP PMID:19154138; EXP PMID:23468591; 5 more
- PPP1CC (protein phosphatase 1 catalytic subunit gamma): enables, IMP PMID:10880350; IMP PMID:17936702; IDA (has input MKI67; happens during mitotic anaphase) PMID:25012651; TAS; 2 more
- DUSP2 (dual specificity phosphatase 2): enables, EXP PMID:8107850; IEA
- DUSP10 (dual specificity phosphatase 10): enables, EXP PMID:16806267; IEA
- PPP2CA (protein phosphatase 2 catalytic subunit alpha): contributes to, IDA (part of negative regulation of hippo signaling; occurs in cytoplasm; has input STK3; directly negatively regulates protein serine/threonine kinase activity) PMID:29063833 | enables, TAS (has input MAP1B; has input MAP2) PMID:10640627; TAS (has input MAPT) PMID:16262633; EXP PMID:1848668; TAS (has input MAPT; part of cellular response to heat; has input MAPT; part of cellular response to hydrogen peroxide) PMID:21131359; 12 more
- PPP1R3C (protein phosphatase 1 regulatory subunit 3C): enables, TAS PMID:8985175
- PPTC7 (protein phosphatase targeting COQ7): enables, IDA (has input COQ7; part of positive regulation of ubiquinone biosynthetic process) PMID:30267671; IEA; IBA
- DUSP29 (dual specificity phosphatase 29): enables, EXP PMID:17498703; IEA
- PTEN (phosphatase and tensin homolog): enables, IDA PMID:9256433; IEA
- CTDSP1 (CTD small phosphatase 1): enables, EXP PMID:12721286; EXP PMID:17157258; IEA
- PPM1G (protein phosphatase, Mg2+/Mn2+ dependent 1G): enables, IDA PMID:20801214; TAS PMID:9276438; IEA; ISS; 1 more
- DUSP7 (dual specificity phosphatase 7): enables, EXP PMID:9788880; IEA
- PPM1A (protein phosphatase, Mg2+/Mn2+ dependent 1A): enables, IDA PMID:10644691; IDA PMID:11559703; TAS PMID:1311954; IDA PMID:20801214; 4 more
- EPM2A (EPM2A glucan phosphatase, laforin): enables, IDA PMID:12915448; IEA
- LCK (LCK proto-oncogene, Src family tyrosine kinase): enables, IDA PMID:8506364
- PHLPP1 (PH domain and leucine rich repeat protein phosphatase 1): enables, EXP PMID:15808505; EXP PMID:24892992; IDA (occurs in cytoplasm; directly negatively regulates protein serine/threonine kinase activity) PMID:28147277; IEA; 1 more
- PDXP (pyridoxal phosphatase): enables, EXP PMID:15580268; IEA
- PPP3CB (protein phosphatase 3 catalytic subunit beta): enables, EXP PMID:19154138; EXP PMID:25720963; EXP PMID:26794871; EXP PMID:32753672; 2 more
- PPP5C (protein phosphatase 5 catalytic subunit): enables, EXP PMID:14734805; EXP PMID:14764652; TAS (has input MAPT) PMID:15546861; TAS (has input MAPT) PMID:16262633; 9 more
- CDC14B (cell division cycle 14B): enables, IDA PMID:18662541; IDA PMID:9367992; TAS; IEA; 1 more
- PPP4C (protein phosphatase 4 catalytic subunit): enables, EXP PMID:18347064; EXP PMID:18614045; IDA PMID:18715871; EXP PMID:18758438; 4 more
- PPP3CC (protein phosphatase 3 catalytic subunit gamma): enables, EXP PMID:19154138; IEA
- CDKN3 (cyclin dependent kinase inhibitor 3): enables, IDA PMID:12745075; EXP PMID:7569954; EXP PMID:8127873; IEA
- EYA1 (EYA transcriptional coactivator and phosphatase 1): enables, EXP PMID:19234442; IEA
- SSU72 (SSU72 homolog, RNA polymerase II CTD phosphatase): enables, EXP PMID:20861839; EXP PMID:23070812; IEA
- PPM1F (protein phosphatase, Mg2+/Mn2+ dependent 1F): enables, IDA PMID:11559703; IDA PMID:11864573; IDA PMID:15140879; IMP (has input PAK1; has input PAK2) PMID:20016286; 3 more
- PDP1 (pyruvate dehydrogenase phosphatase catalytic subunit 1): enables, IDA PMID:20801214; IEA
- PGAM5: enables, IDA PMID:19590015; TAS; IEA; IBA
- MTMR4 (myotubularin related protein 4): enables, TAS; IEA
- PPM1B (protein phosphatase, Mg2+/Mn2+ dependent 1B): enables, IDA PMID:20801214; TAS PMID:9684878; IEA; IBA
- MTMR3 (myotubularin related protein 3): enables, IDA PMID:10733931; TAS; IEA
- PPM1E (protein phosphatase, Mg2+/Mn2+ dependent 1E): enables, IDA PMID:20801214; IEA; IBA

Genes annotated directly: enables, IEA; ISS (11):
SSU72L6, SSU72L4, SSU72L1, DUSP1, PTPMT1, SSU72L3, SSU72L5, DUSP12, DUSP13B, DUSP21, SSU72L2

Genes annotated directly: enables, IEA; IBA (8):
- CDC14C (cell division cycle 14C)
- PPM1N (protein phosphatase, Mg2+/Mn2+ dependent 1N (putative))
- PPM1M (protein phosphatase, Mg2+/Mn2+ dependent 1M)
- PPM1J (protein phosphatase, Mg2+/Mn2+ dependent 1J)
- PP2D1 (protein phosphatase 2C like domain containing 1)
- ILKAP
- PPM1H (protein phosphatase, Mg2+/Mn2+ dependent 1H)
- TAB1 (TGF-beta activated kinase 1 (MAP3K7) binding protein 1)

Genes annotated directly: enables, IEA (18):
CPPED1, CTDP1, CTDSP2, CTDSPL, DUSP13A, DUSP15, DUSP16, DUSP22, DUSP23, DUSP26, DUSP28, DUSP8, DUSP9, PDP2, PPA2, RIPK1, SSH2, SSH3

Complexes and other annotated entities (13):
- SHOC2-MRAS-PPP1CC complex: enables, NAS PMID:35831509
- SHOC2-KRAS-PPP1CA complex: enables, NAS PMID:35831509
- Serine/threonine-protein phosphatase 2A complex, B56 alpha variant: enables, IDA PMID:24157919
- Serine/threonine-protein phosphatase 2A complex, B56 delta variant: enables, IDA PMID:38150499
- Mitochondrial pyruvate dehydrogenase serine/threonine phosphatase complex: enables, NAS PMID:6293549
- Serine/threonine-protein phosphatase 2A complex, B55 alpha variant: enables, IDA PMID:18922469
- Serine/threonine-protein phosphatase 2A complex, B55 beta variant: enables, IDA PMID:17274953
- PPP1CA (protein phosphatase 1 catalytic subunit alpha): enables, TAS (has input MAP1B; has input MAP2) PMID:10640627; TAS (has input MAPT) PMID:16262633; EXP PMID:26083323; IDA (has input NBN) PMID:28216226; 17 more
- SHOC2-HRAS-PPP1CA complex: enables, NAS PMID:35831509
- SHOC2-MRAS-PPP1CB complex: enables, NAS PMID:35831509
- SHOC2-MRAS-PPP1CA complex: enables, NAS PMID:35831509
- SHOC2-NRAS-PPP1CA complex: enables, NAS PMID:35831509
- Serine/threonine-protein phosphatase 2A complex, B56 epsilon variant: enables, IDA PMID:38150499

Further genes annotated to more specific terms (6):
CAMK2G, MYH3, MYH6, MYH8, PPA1, PPP3R1

GO term: protein serine/threonine phosphatase activity
Catalysis of the reaction: protein serine phosphate + H2O = protein serine + phosphate, and protein threonine phosphate + H2O = protein threonine + phosphate.
Identifier: GO:0004722
Synonyms: serine/threonine specific protein phosphatase activity
Parent terms: is a phosphoprotein phosphatase activity
Child terms with annotated genes: calcium-dependent protein serine/threonine phosphatase activity (7); [pyruvate dehydrogenase (acetyl-transferring)]-phosphatase activity (2); RNA polymerase II CTD heptapeptide repeat phosphatase activity (15); myosin phosphatase activity (4); MAP kinase serine/threonine phosphatase activity (2)
